# orotate phosphoribosyltransferase activity

Organism: Saccharomyces cerevisiae S288C
Source: Gene Ontology annotations
Aspect: molecular function
Evidence codes: IBA biological aspect of ancestor; IDA direct assay; IEA electronic annotation; IGI genetic interaction; IMP mutant phenotype; ISA sequence alignment; RCA reviewed computational analysis

Catalysis of the reaction: orotidine 5'-phosphate + diphosphate = orotate + 5-phospho-alpha-D-ribose 1-diphosphate.

Genes annotated directly (2):
- URA10 (orotate phosphoribosyltransferase URA10): enables, IGI with URA5 PMID:2182197; IMP PMID:2182197; IEA; IBA; 5 more
- URA5 (orotate phosphoribosyltransferase URA5): enables, IMP PMID:4550660; IDA PMID:9882434; IEA; IBA; 4 more

Identifier: GO:0004588
Parent terms: is a pentosyltransferase activity
